CCAGGGU
Mus musculus, miEAA, miRBase Seed family mature

microRNAs (2):
mmu-miR-6990-5p mmu-miR-7032-5p
